Transcytosis
Homo sapiens, Enrichr library Elsevier Pathway Collection

Set type: genes taking part in a curated pathway
Resource: http://www.transgene.ru/disease-pathways/

Genes (41):
- ATP6V0A1 (ATPase H+ transporting V0 subunit a1)
- ATP6V1C1 (ATPase H+ transporting V1 subunit C1)
- BDKRB2 (bradykinin receptor B2)
- CAV1 (caveolin 1)
- CAV2 (caveolin 2)
- CAV3 (caveolin 3)
- CAVIN1 (caveolae associated protein 1)
- CAVIN2 (caveolae associated protein 2)
- CAVIN3 (caveolae associated protein 3)
- CAVIN4 (caveolae associated protein 4)
- CFTR (CF transmembrane conductance regulator)
- CHRM1 (cholinergic receptor muscarinic 1)
- CLCN4 (Cl-/H+ antiporter 4)
- CLCN5 (Cl-/H+ antiporter 5)
- CSK (C-terminal Src kinase)
- EDNRA (endothelin receptor type A)
- EGFR (epidermal growth factor receptor)
- EPN1 (epsin 1)
- GNAQ (G protein subunit alpha q)
- GRB7 (growth factor receptor bound protein 7)
- HSPA8 (heat shock protein family A (Hsp70) member 8)
- IGF2R (insulin like growth factor 2 receptor)
- KDR (kinase insert domain receptor)
- LAMP1 (lysosome associated membrane protein 1)
- LAMP2 (lysosome associated membrane protein 2)
- LAMP3 (lysosome associated membrane protein 3)
- LIPA (lipase A, lysosomal acid type)
- MRC1 (mannose receptor C-type 1)
- NOS3 (nitric oxide synthase 3)
- RAB5A (RAB5A, member RAS oncogene family)
- RAB7A (RAB7A, member RAS oncogene family)
- RILP (Rab interacting lysosomal protein)
- SCARB2 (scavenger receptor class B member 2)
- SLC9A3 (solute carrier family 9 member A3)
- TCN2 (transcobalamin 2)
- TF (transferrin)
- TFRC (transferrin receptor)
- TGFBR1 (transforming growth factor beta receptor 1)
- TRPC1 (transient receptor potential cation channel subfamily C member 1)
- TRPC4 (transient receptor potential cation channel subfamily C member 4)
- TRPV4 (transient receptor potential cation channel subfamily V member 4)
